increased circulating vldl cholesterol level
Mus musculus (genes given as human orthologs), Harmonizome dataset MPO Gene-Phenotype Associations

greater amount in the blood of the lipoprotein:cholesterol complex that transports triglycerides from the intestine and liver to muscle and adipose tissue (Mammalian Phenotype Ontology, MP_0005145)

Link: http://www.informatics.jax.org/searches/Phat.cgi?id=MP:0005145
Set type: phenotype
Association: gene-phenotype associations from phenotyping studies of knockout mice
Measurement: association by various assays depending on phenotype

Genes (17):
- LDLR (low density lipoprotein receptor)
- PPARD (peroxisome proliferator activated receptor delta)
- LEP (leptin)
- CPE (carboxypeptidase E)
- PLTP (phospholipid transfer protein)
- ALOX5 (arachidonate 5-lipoxygenase)
- LEPR (leptin receptor)
- SIRT3 (sirtuin 3)
- APOA5 (apolipoprotein A5)
- APOE (apolipoprotein E)
- LRP5 (LDL receptor related protein 5)
- GPIHBP1 (glycosylphosphatidylinositol anchored high density lipoprotein binding protein 1)
- LPL (lipoprotein lipase)
- TXNIP (thioredoxin interacting protein)
- BBS4 (Bardet-Biedl syndrome 4)
- SCP2 (sterol carrier protein 2)
- PON1 (paraoxonase 1)
